NRIP2 (Homo sapiens): relations recorded in curated interaction databases

NRIP2 interacts with AKT1 (BioGRID) [PMID 34941261]; BANP (IntAct/BioGRID) [PMID 25416956, 32296183]; CCNG2 (IntAct/BioGRID) [PMID 21988832]; ELF5 (IntAct/BioGRID) [PMID 21988832]; HDAC7 (IntAct/BioGRID) [PMID 32296183]; RARA (HPRD) [PMID 10860982]; RORB (HPRD) [PMID 10860982]; SF3A2 (IntAct/BioGRID) [PMID 17332742]; ZNF76 (IntAct/BioGRID) [PMID 32296183].